Organism: Mus musculus
Source: Gene Ontology annotations
Aspect: biological process
Evidence codes: ISO sequence orthology; ISS sequence or structural similarity

Genes annotated directly (2):
- Smad5 (SMAD family member 5): acts upstream of or within, ISO
- Tmbim1 (transmembrane BAX inhibitor motif containing 1): involved in, ISS; ISO

GO term: negative regulation of Fas signaling pathway
Any process that stops, prevents or reduces the frequency, rate or extent of Fas signaling pathway.
Identifier: GO:1902045
Synonyms: down regulation of Apo-1 signaling pathway; down regulation of CD95 signaling pathway; down regulation of Fas receptor signaling pathway; down regulation of Fas signaling pathway; down regulation of FasR signaling pathway; down-regulation of Apo-1 signaling pathway
Parent terms: is a negative regulation of signal transduction; is a regulation of Fas signaling pathway
Regulates: negatively regulates Fas signaling pathway
